microRNA set: SLC13A2
Species: Gallus gallus
Database: miEAA, miRTarBase mature

microRNAs (3):
- gga-miR-1620
- gga-miR-1764-3p
- gga-miR-1812-5p
